# immune response

Organism: Macaca mulatta
Source: Gene Ontology annotations
Aspect: biological process
Further genes annotated only to more specific terms: 629
Evidence codes: IBA biological aspect of ancestor; IEA electronic annotation; ISS sequence or structural similarity

Any immune system process that functions in the calibrated response of an organism to a potential internal or invasive threat.

Genes annotated directly (1):
- drb1: involved in, IEA; ISS

Genes annotated directly: involved in, IEA (179):
A0A5F8ADS5, AIRE, B2M, BLOC1S6, BMP6, BMPR1A, C6, C7, C8A, C8B, C9, CCL1, CCL11, CCL13, CCL14, CCL15, CCL16, CCL17, CCL18, CCL19, CCL2, CCL20, CCL21, CCL22, CCL23,
CCL24, CCL25, CCL26, CCL27, CCL28, CCL3, CCL4L1, CCL5, CCL7, CCL8, CD28, CD4, CD40LG, CD70, CD74, CEBPG, COLEC12, CR1L, CRIP1, CSF2, CSF3, CST7, CTLA4, CX3CL1, CXCL1,
CXCL10, CXCL11, CXCL12, CXCL13, CXCL14, CXCL3, CXCL6, CXCL8, CXCL9, ENDOU, ENPP1, ENPP2, F6W2A6, F7DYX8, FAS, FASLG, FBN1, H9H4Y2, HLA-DQA1, HMGB1, ICAM1, IFNB1, IFNG, IGF1R, IKBKE,
IL12A, IL13, IL15, IL18R1, IL2, IL21, IL23A, IL2RA, IL3, IL4, IL5, IL6, IL7, IL9, IRAK1BP1, IRF8, LIF, LOC100423131, LOC100423954, LOC100424064, LOC100426537, LOC100428435, LOC100429241, LOC100430627, LOC106996081,
LOC106996676, LOC114669810, LOC114673087, LOC701946, LOC703390, LOC705588, LOC714964, LOC715737, LOC720309, LOC720351, LOC721575, LOC722711, LST1, LTB, LTBR, LY86, LYST, MAMU-A, MAMU-B, MAMU-B18, MAMU-DMA, MAMU-DOA, MAMU-DOB, MAMU-DPA, Mamu-DPA1,
MAMU-DQA1, MAMU-DQB1, MAMU-DRA, MAMU-DRB1, MAMU-I, MAP3K14, MS4A2, NEDD4, NFIL3, OPRK1, OSM, PF4, PF4V1, PPBP, PRG3, PRG4, PTGER4, PTX3, Q9BDM6, RAG1, SERPINB9, SIRAL1, SLC43A3, SLPI, SMAD3,
SMAD6, STAMBPL1, STAT3, STAT4, STXBP3, TGFBR3, THBS1, TLR1, TLR10, TLR2, TLR4, TLR5, TLR6, TNFAIP1, TNFSF10, TNFSF11, TNFSF13, TNFSF14, TNFSF15, TNFSF18, TNFSF4, TNFSF8, TNFSF9, TRAF3IP2, TYROBP,
USP25, WAS, XCL1, ZAP70

Genes annotated directly: involved in, IEA; IBA (11):
- LOC100426197 (class I histocompatibility antigen, Gogo-B*0101 alpha chain)
- CD274 (CD274 molecule)
- TNFSF12 (TNF superfamily member 12)
- LAX1 (lymphocyte transmembrane adaptor 1)
- IL18 (interleukin 18)
- MAMU-A3 (major histocompatibility complex, class I, A)
- TNF (tumor necrosis factor)
- LOC106995452 (saoe class I histocompatibility antigen, A alpha chain-like)
- LOC694372 (class I histocompatibility antigen, Gogo-B*0103 alpha chain-like)
- TNFSF13B (TNF superfamily member 13b)
- IL36A (interleukin 36 alpha)

Genes annotated directly: involved in, IBA; IEA (27):
- A0A5F8A6E2
- A0A5F8AGU7
- CCR1 (C-C motif chemokine receptor 1)
- CCR10 (C-C motif chemokine receptor 10)
- CCR2 (C-C motif chemokine receptor 2)
- CCR4 (C-C motif chemokine receptor 4)
- CCR5 (C-C motif chemokine receptor 5)
- CCR6 (C-C motif chemokine receptor 6)
- CCR7 (C-C motif chemokine receptor 7)
- CCR8 (C-C motif chemokine receptor 8)
- CCR9 (C-C motif chemokine receptor 9)
- CX3CR1 (C-X3-C motif chemokine receptor 1)
- CXCR5 (C-X-C motif chemokine receptor 5)
- EDA (ectodysplasin A)
- IL10 (interleukin 10)
- IL1A (interleukin 1 alpha)
- IL1B (interleukin 1 beta)
- IL1RN (interleukin 1 receptor antagonist)
- IL36B (interleukin 36 beta)
- IL36G (interleukin 36 gamma)
- IL36RN (interleukin 36 receptor antagonist)
- IL37 (interleukin 37)
- IL38 (interleukin 38)
- LOC719702 (HLA class I histocompatibility antigen, B-46 alpha chain-like)
- LTA (lymphotoxin alpha)
- MAMU-E (major histocompatibility complex, class I, E)
- NRROS (negative regulator of reactive oxygen species)

Genes annotated directly: involved in, IBA (175):
A0A1D5Q456, A0A1D5Q4Y7, A0A1D5QFU0, A0A1D5QNI2, A0A1D5QRB6, A0A1D5R185, A0A1D5R7D7, A0A1D5R940, A0A1D5RGV2, A0A5F7Z8L8, A0A5F7ZA98, A0A5F7ZAS6, A0A5F7ZBT4, A0A5F7ZC88, A0A5F7ZCL0, A0A5F7ZCN2, A0A5F7ZD63, A0A5F7ZDK2, A0A5F7ZFB2, A0A5F7ZG12, A0A5F7ZIA8, A0A5F7ZIW5, A0A5F7ZKE9, A0A5F7ZL98, A0A5F7ZLP2,
A0A5F7ZMN5, A0A5F7ZMT1, A0A5F7ZNC6, A0A5F7ZP38, A0A5F7ZQJ9, A0A5F7ZQS4, A0A5F7ZR48, A0A5F7ZS95, A0A5F7ZTN4, A0A5F7ZTS0, A0A5F7ZUN9, A0A5F7ZWL0, A0A5F7ZYZ1, A0A5F8A090, A0A5F8A1C2, A0A5F8A1X1, A0A5F8A329, A0A5F8A387, A0A5F8A3T7, A0A5F8A539, A0A5F8A5A5, A0A5F8A5U3, A0A5F8A738, A0A5F8A7G3, A0A5F8A8Q9,
A0A5F8A8Y8, A0A5F8ABC4, A0A5F8ABM3, A0A5F8ADC6, A0A5F8ADD2, A0A5F8ADE3, A0A5F8AFC4, A0A5F8AHN8, A0A5F8AK19, A0A5F8AL44, A0A5F8ALU4, A0A5F8AN16, A0A5F8ANA5, A0A5F8APL6, A0A5F8APY1, A0A5F8AQ49, A0A5F8AQJ2, A0A5F8AQX5, A0A5F8ASD0, A0A5F8ASP9, A0A5F8AT10, A0A5F8ATD5, A0A5F8AUD6, A0A5F8AUP2, A0A5F8AVB3,
ACKR2, ACKR3, ACKR4, ANKRD22, ASGR1, ASGR2, AZGP1, BEND7, CCR3, CCRL2, CD1A, CD1B, CD1C, CD1D, CD1E, CD2, CD207, CD209, CD209L2, CD244, CD48, CD58, CD80, CD84, CD86,
CLEC10A, CLEC17A, CLEC4F, CLEC4G, CMTM3, CMTM5, CMTM6, CXCR1, CXCR2, CXCR3, CXCR4, CXCR6, F6UNH0, F6W6B2, F6WAM6, F6YSK1, F7A308, F7A8G3, F7DF92, F7DFA6, F7DFB4, F7EF63, F7GMK5, F7H150, F7H5Y1,
F7HD17, F7HDN1, F7HRM0, F7HU19, FCER2, FCGRT, FCRL1, FCRL2, FCRL3, FCRL4, FCRL5, FCRL6, FCRLA, H9H2Y6, H9H302, IFI44, IFI44L, IGKV1-5, IGKV1D-42, IGLV3-27, IL19, IL20, IL24, IL26, IL40,
LAT, LOC106993052, LOC702421, LOC705334, LOC720132, MAMU-F, MARCHF1, MARCHF8, MICB, MILR1, MR1, PDCD1LG2, PECAM1, PGLYRP1, PGLYRP2, PGLYRP3, PGLYRP4, PLP2, SLAMF1, SLAMF6, SLAMF7, SLAMF8, SLAMF9, VPREB3, XCR1

Identifier: GO:0006955
Parent terms: is a immune system process; is a response to stimulus
Child terms with annotated genes: adaptive immune response (170); organ or tissue specific immune response (32); cell activation involved in immune response (119); immune response in gut-associated lymphoid tissue (2); immune response to tumor cell (2); inflammatory response to antigenic stimulus (9); leukocyte migration involved in immune response (1); humoral immune response (191); type 2 immune response (9); innate immune response (424); immunological memory process (2)
